Organism: Mus musculus
Source: CellMarker 2.0 (part 2 of 2)
Tissue: Brain
Condition: normal

Marker genes, continued:
- Mapk3: single-cell sequencing (PMID 30078709)
- Marcks: single-cell sequencing (PMID 30078709)
- Marcksl1: single-cell sequencing (PMID 30078709)
- Mboat2: single-cell sequencing (PMID 30078709)
- Mc4r: single-cell sequencing (PMID 30078709)
- Mcmbp: single-cell sequencing (PMID 30078709)
- Med18: single-cell sequencing (PMID 30078709)
- Metrnl: single-cell sequencing (PMID 30078709)
- Mfap3: single-cell sequencing (PMID 30078709)
- Mical1: single-cell sequencing (PMID 30078709)
- Minar2: reported as A730017C20Rik; single-cell sequencing (PMID 30078709)
- Mir100hg: reported as 3110039I08Rik; single-cell sequencing (PMID 30078709)
- Mir3064 (microRNA 3064): single-cell sequencing (PMID 30078709)
- Mmgt2: single-cell sequencing (PMID 30078709)
- Mmp14: single-cell sequencing (PMID 30078709)
- Mmp16: single-cell sequencing (PMID 30078709)
- Mmrn2: single-cell sequencing (PMID 30078709)
- Mob3c: single-cell sequencing (PMID 30078709)
- Morn4: single-cell sequencing (PMID 30078709)
- Mpdu1: single-cell sequencing (PMID 30078709)
- Mpp3: single-cell sequencing (PMID 30078709)
- Mpv17l2: single-cell sequencing (PMID 30078709)
- Mta3: single-cell sequencing (PMID 30078709)
- Mtcl1: single-cell sequencing (PMID 30078709)
- Mthfs: single-cell sequencing (PMID 30078709)
- Muc15: single-cell sequencing (PMID 30078709)
- Mxi1: single-cell sequencing (PMID 30078709)
- Mxra7: single-cell sequencing (PMID 30078709)
- Mxra8: single-cell sequencing (PMID 30078709)
- Myl1: single-cell sequencing (PMID 30078709)
- Myo1c: single-cell sequencing (PMID 30078709)
- Myo7a: single-cell sequencing (PMID 30078709)
- Naga: single-cell sequencing (PMID 30078709)
- Nampt: single-cell sequencing (PMID 30078709)
- Nck2: single-cell sequencing (PMID 30078709)
- Necab1: single-cell sequencing (PMID 30078709)
- Nectin2: reported as Pvrl2; single-cell sequencing (PMID 30078709)
- Neurl1a: single-cell sequencing (PMID 30078709)
- Nfkbie: single-cell sequencing (PMID 30078709)
- Nherf1: single-cell sequencing (PMID 30078709)
- Nhsl2: single-cell sequencing (PMID 30078709)
- Nipsnap3b: single-cell sequencing (PMID 30078709)
- Nmb: single-cell sequencing (PMID 30078709)
- Nme3: single-cell sequencing (PMID 30078709)
- Nnat: single-cell sequencing (PMID 30078709)
- Nog: single-cell sequencing (PMID 30078709)
- Nop16: single-cell sequencing (PMID 30078709)
- Nrp1: single-cell sequencing (PMID 30078709)
- Nsg2: single-cell sequencing (PMID 30078709)
- Nubpl: single-cell sequencing (PMID 30078709)
- Nucb1: single-cell sequencing (PMID 30078709)
- Nup42: single-cell sequencing (PMID 30078709)
- Nxn: single-cell sequencing (PMID 30078709)
- Nxph4 (neurexophilin 4): single-cell sequencing (PMID 30078709)
- Oat: single-cell sequencing (PMID 30078709)
- Ocrl: single-cell sequencing (PMID 30078709)
- Olfm2: single-cell sequencing (PMID 30078709)
- Ophn1: single-cell sequencing (PMID 30078709)
- Pacrg: single-cell sequencing (PMID 30078709)
- Palld: single-cell sequencing (PMID 30078709)
- Palm: single-cell sequencing (PMID 30078709)
- Palmd: single-cell sequencing (PMID 30078709)
- Pals2: reported as Mpp6; single-cell sequencing (PMID 30078709)
- Pam (peptidylglycine alpha-amidating monooxygenase): single-cell sequencing (PMID 30078709)
- Pan2: single-cell sequencing (PMID 30078709)
- Pard6g (par-6 family cell polarity regulator gamma): single-cell sequencing (PMID 30078709)
- Pcdh17 (protocadherin 17): single-cell sequencing (PMID 30078709)
- Pcdh20: single-cell sequencing (PMID 30078709)
- Pcdhga4: single-cell sequencing (PMID 30078709)
- Pcnx1: single-cell sequencing (PMID 30078709)
- Pde1c: single-cell sequencing (PMID 30078709)
- Pdia4: single-cell sequencing (PMID 30078709)
- Pdlim4: single-cell sequencing (PMID 30078709)
- Pea15a: single-cell sequencing (PMID 30078709)
- Pgrmc2: single-cell sequencing (PMID 30078709)
- Phf12: single-cell sequencing (PMID 30078709)
- Phf3: single-cell sequencing (PMID 30078709)
- Phldb2 (pleckstrin homology like domain, family B, member 2): single-cell sequencing (PMID 30078709)
- Pigl: single-cell sequencing (PMID 30078709)
- Pim2: single-cell sequencing (PMID 30078709)
- Pisd: single-cell sequencing (PMID 30078709)
- Pisd-ps3: single-cell sequencing (PMID 30078709)
- Pithd1: single-cell sequencing (PMID 30078709)
- Pkib: single-cell sequencing (PMID 30078709)
- Pkig: single-cell sequencing (PMID 30078709)
- Pkp4: single-cell sequencing (PMID 30078709)
- Pla2g6: single-cell sequencing (PMID 30078709)
- Plcb3: single-cell sequencing (PMID 30078709)
- Plekhg5: single-cell sequencing (PMID 30078709)
- Plk5: single-cell sequencing (PMID 30078709)
- Plp2: single-cell sequencing (PMID 30078709)
- Pnrc2: single-cell sequencing (PMID 30078709)
- Ppef1 (protein phosphatase with EF hand calcium-binding domain 1): single-cell sequencing (PMID 30078709)
- Ppfia2: single-cell sequencing (PMID 30078709)
- Ppp1r27: single-cell sequencing (PMID 30078709)
- Prdx1: single-cell sequencing (PMID 30078709)
- Prelp: single-cell sequencing (PMID 30078709)
- Prima1: single-cell sequencing (PMID 30078709)
- Prkcd: single-cell sequencing (PMID 30078709)
- Prpf39: single-cell sequencing (PMID 30078709)
- Prph: single-cell sequencing (PMID 30078710)
- Psen2: single-cell sequencing (PMID 30078709)
- Psme1: single-cell sequencing (PMID 30078709)
- Psme2: single-cell sequencing (PMID 30078709)
- Psme2b: single-cell sequencing (PMID 30078709)
- Ptchd1: single-cell sequencing (PMID 30078709)
- Ptpn11: single-cell sequencing (PMID 30078709)
- Ptpn13: single-cell sequencing (PMID 30078709)
- Ptpn14: single-cell sequencing (PMID 30078709)
- Ptpn5: single-cell sequencing (PMID 30078709)
- Ptprm: single-cell sequencing (PMID 30078709)
- Ptpro: single-cell sequencing (PMID 30078709)
- Pwwp2b: single-cell sequencing (PMID 30078709)
- Pwwp3b: reported as Mum1l1; single-cell sequencing (PMID 30078709)
- Pycr3: single-cell sequencing (PMID 30078709)
- Qpct: single-cell sequencing (PMID 30078709)
- R74862 (expressed sequence R74862): single-cell sequencing (PMID 30078709)
- Rab13: single-cell sequencing (PMID 30078709)
- Rab3b: single-cell sequencing (PMID 30078709)
- Rad52: single-cell sequencing (PMID 30078709)
- Rala: single-cell sequencing (PMID 30078709)
- Rap1b: single-cell sequencing (PMID 30078709)
- Rbms1: single-cell sequencing (PMID 30078709)
- Rcn1: single-cell sequencing (PMID 30078709)
- Rgs17: single-cell sequencing (PMID 30078709)
- Rgs3: single-cell sequencing (PMID 30078709)
- Rhoc: single-cell sequencing (PMID 30078709)
- Ric8a: single-cell sequencing (PMID 30078709)
- Rims3 (regulating synaptic membrane exocytosis 3): single-cell sequencing (PMID 30078709)
- Rin2: single-cell sequencing (PMID 30078709)
- Rnase4: single-cell sequencing (PMID 30078709)
- Rnf181: single-cell sequencing (PMID 30078709)
- Rnf44: single-cell sequencing (PMID 30078709)
- Rnpc3: single-cell sequencing (PMID 30078709)
- Ro60: reported as Trove2; single-cell sequencing (PMID 30078709)
- Ror2: single-cell sequencing (PMID 30078709)
- Rph3a: single-cell sequencing (PMID 30078709)
- Rpl32l: single-cell sequencing (PMID 30078709)
- Rps12 (ribosomal protein S12): single-cell sequencing (PMID 30078709)
- Rps18: single-cell sequencing (PMID 30078709)
- Rps6: single-cell sequencing (PMID 30078709)
- Rrbp1: single-cell sequencing (PMID 30078709)
- Rrm2b: single-cell sequencing (PMID 30078709)
- Rsph9: single-cell sequencing (PMID 30078709)
- Rsu1: single-cell sequencing (PMID 30078709)
- Rwdd2b: single-cell sequencing (PMID 30078709)
- Rxfp3 (relaxin family peptide receptor 3): single-cell sequencing (PMID 30078709)
- Rybp: single-cell sequencing (PMID 30078709)
- S100a1 (S100 calcium binding protein A1): single-cell sequencing (PMID 30078709)
- S100a13: single-cell sequencing (PMID 30078709)
- Samd8: single-cell sequencing (PMID 30078709)
- Scarletltr: single-cell sequencing (PMID 30078709)
- Scg2: single-cell sequencing (PMID 30078709)
- Scmh1: single-cell sequencing (PMID 30078709)
- Scn2b: single-cell sequencing (PMID 30078709)
- Scn9a: single-cell sequencing (PMID 30078709)
- Scrib: single-cell sequencing (PMID 30078709)
- Sdsl: single-cell sequencing (PMID 30078709)
- Sec61a1: single-cell sequencing (PMID 30078709)
- Sel1l3 (sel-1 suppressor of lin-12-like 3 (C. elegans)): single-cell sequencing (PMID 30078709)
- Selenop (selenoprotein P): reported as Sepp1; single-cell sequencing (PMID 30078709)
- Sema6d: single-cell sequencing (PMID 30078709)
- Serinc5: single-cell sequencing (PMID 30078709)
- Serpinf1: single-cell sequencing (PMID 30078709)
- Sertad1: single-cell sequencing (PMID 30078709)
- Sestd1: single-cell sequencing (PMID 30078709)
- Sgk3: single-cell sequencing (PMID 30078709)
- Sgpl1: single-cell sequencing (PMID 30078709)
- Sh3bgrl: single-cell sequencing (PMID 30078709)
- Sh3bgrl2: single-cell sequencing (PMID 30078709)
- Sh3kbp1 (SH3-domain kinase binding protein 1): single-cell sequencing (PMID 30078709)
- Shc3: single-cell sequencing (PMID 30078709)
- Shisa2: single-cell sequencing (PMID 30078709)
- Shisal1: reported as 1810041L15Rik; single-cell sequencing (PMID 30078709)
- Shroom3: single-cell sequencing (PMID 30078709)
- Sik1: single-cell sequencing (PMID 30078709)
- Sipa1l1 (signal-induced proliferation-associated 1 like 1): single-cell sequencing (PMID 30078709)
- Skap1: single-cell sequencing (PMID 30078709)
- Slc29a4: single-cell sequencing (PMID 30078709)
- Slc35a2: single-cell sequencing (PMID 30078709)
- Slc35d1 (solute carrier family 35 (UDP-glucuronic acid/UDP-N-acetylgalactosamine dual transporter), member D1): single-cell sequencing (PMID 30078709)
- Slc36a1: single-cell sequencing (PMID 30078709)
- Slc36a2: single-cell sequencing (PMID 30078709)
- Slc38a12: single-cell sequencing (PMID 30078709)
- Slc4a10: single-cell sequencing (PMID 30078709)
- Slc52a3: single-cell sequencing (PMID 30078709)
- Slc6a4: single-cell sequencing (PMID 30078709)
- Slc7a11: single-cell sequencing (PMID 30078709)
- Slc7a8: single-cell sequencing (PMID 30078709)
- Slc9b2: single-cell sequencing (PMID 30078709)
- Smad1: single-cell sequencing (PMID 30078709)
- Smad6: single-cell sequencing (PMID 30078709)
- Smad7: single-cell sequencing (PMID 30078709)
- Smim15: single-cell sequencing (PMID 30078709)
- Smim22: single-cell sequencing (PMID 30078709)
- Smim30: reported as 2610001J05Rik; single-cell sequencing (PMID 30078709)
- Snca: single-cell sequencing (PMID 30078709)
- Snhg17: single-cell sequencing (PMID 30078709)
- Snhg7: single-cell sequencing (PMID 30078709)
- Snora70: single-cell sequencing (PMID 30078709)
- Snu13: reported as Nhp2l1; single-cell sequencing (PMID 30078709)
- Snx8: single-cell sequencing (PMID 30078709)
- Socs1: single-cell sequencing (PMID 30078709)
- Sorcs3: single-cell sequencing (PMID 30078709)
- Sorl1: single-cell sequencing (PMID 30078709)
- Spata24: single-cell sequencing (PMID 30078709)
- Speg: single-cell sequencing (PMID 30078709)
- Spmip10: single-cell sequencing (PMID 30078709)
- Sprn: single-cell sequencing (PMID 30078709)
- Spsb1: single-cell sequencing (PMID 30078709)
- Spsb2: single-cell sequencing (PMID 30078709)
- Ssr4: single-cell sequencing (PMID 30078709)
- St8sia4: single-cell sequencing (PMID 30078709)
- Stard13: single-cell sequencing (PMID 30078709)
- Stat6 (signal transducer and activator of transcription 6): single-cell sequencing (PMID 30078709)
- Styx: single-cell sequencing (PMID 30078709)
- Sugct: single-cell sequencing (PMID 30078709)
- Susd5: single-cell sequencing (PMID 30078709)
- Syce2 (synaptonemal complex central element protein 2): single-cell sequencing (PMID 30078709)
- Syne4: single-cell sequencing (PMID 30078709)
- Syt1: single-cell sequencing (PMID 30078709)
- Syt5 (synaptotagmin V): single-cell sequencing (PMID 30078709)
- Tax1bp3: single-cell sequencing (PMID 30078709)
- Tbc1d10a: single-cell sequencing (PMID 30078709)
- Tbc1d22a: single-cell sequencing (PMID 30078709)
- Tbc1d8: single-cell sequencing (PMID 30078709)
- Tbcel: single-cell sequencing (PMID 30078709)
- Tbl1x: single-cell sequencing (PMID 30078709)
- Tcea3: single-cell sequencing (PMID 30078709)
- Tcerg1l: single-cell sequencing (PMID 30078709)
- Tex15 (testis expressed gene 15 meiosis and synapsis associated): single-cell sequencing (PMID 30078709)
- Th: single-cell sequencing (PMID 30078709, 30078710)
- Tjp2: single-cell sequencing (PMID 30078709)
- Tle4 (transducin-like enhancer of split 4): single-cell sequencing (PMID 30078709)
- Tlr4: single-cell sequencing (PMID 30078709)
- Tm4sf1: single-cell sequencing (PMID 30078709)
- Tmbim1: single-cell sequencing (PMID 30078709)
- Tmem106a: single-cell sequencing (PMID 30078709)
- Tmem119: single-cell sequencing (PMID 30078709)
- Tmem132b: single-cell sequencing (PMID 30078709)
- Tmem132e: single-cell sequencing (PMID 30078709)
- Tmem169: single-cell sequencing (PMID 30078709)
- Tmem176a: single-cell sequencing (PMID 30078709)
- Tmem176b: single-cell sequencing (PMID 30078709)
- Tmem186: single-cell sequencing (PMID 30078709)
- Tmem200a: single-cell sequencing (PMID 30078709)
- Tmem221: single-cell sequencing (PMID 30078709)
- Tmprss3 (transmembrane protease, serine 3): single-cell sequencing (PMID 30078709)
- Tmsb10 (thymosin beta 10): single-cell sequencing (PMID 30078709)
- Tmtc2 (transmembrane and tetratricopeptide repeat containing 2): single-cell sequencing (PMID 30078709)
- Tmx1: single-cell sequencing (PMID 30078709)
- Tnc: single-cell sequencing (PMID 30078709)
- Tnnt1: single-cell sequencing (PMID 30078709)
- Tnr (tenascin R): single-cell sequencing (PMID 30078709)
- Tns1: single-cell sequencing (PMID 30078709)
- Tns3: single-cell sequencing (PMID 30078709)
- Tom1 (target of myb1 trafficking protein): single-cell sequencing (PMID 30078709)
- Tpd52: single-cell sequencing (PMID 30078709)
- Tpm4: single-cell sequencing (PMID 30078709)
- Tppp: single-cell sequencing (PMID 30078709)
- Trafd1: single-cell sequencing (PMID 30078709)
- Trappc6a: single-cell sequencing (PMID 30078709)
- Trem2: single-cell sequencing (PMID 30078709)
- Trim25 (tripartite motif-containing 25): single-cell sequencing (PMID 30078709)
- Trim62: single-cell sequencing (PMID 30078709)
- Trip10: single-cell sequencing (PMID 30078709)
- Trmt1l: single-cell sequencing (PMID 30078709)
- Trpm3: single-cell sequencing (PMID 30078709)
- Trpv2: single-cell sequencing (PMID 30078709)
- Tshz3: single-cell sequencing (PMID 30078709)
- Tssk6: single-cell sequencing (PMID 30078709)
- Tuba8: single-cell sequencing (PMID 30078709)
- Tubb2a-ps2: single-cell sequencing (PMID 30078709)
- Tubb2b: single-cell sequencing (PMID 30078709)
- Uba2: single-cell sequencing (PMID 30078709)
- Ubash3a: single-cell sequencing (PMID 30078709)
- Ube2ql1: single-cell sequencing (PMID 30078709)
- Ubtd2: single-cell sequencing (PMID 30078709)
- Unc13b: single-cell sequencing (PMID 30078709)
- Unc5b: single-cell sequencing (PMID 30078709)
- Usp11: single-cell sequencing (PMID 30078709)
- Vamp2: single-cell sequencing (PMID 30078709)
- Vamp8: single-cell sequencing (PMID 30078709)
- Vav3: single-cell sequencing (PMID 30078709)
- Vps37b: single-cell sequencing (PMID 30078709)
- Vwa1: single-cell sequencing (PMID 30078709)
- Wasf2: single-cell sequencing (PMID 30078709)
- Wdr6: single-cell sequencing (PMID 30078709)
- Wdr76: single-cell sequencing (PMID 30078709)
- Wdr90: single-cell sequencing (PMID 30078709)
- Wls: single-cell sequencing (PMID 30078709)
- Wnt3: single-cell sequencing (PMID 30078709)
- Wwc1: single-cell sequencing (PMID 30078709)
- Xab2: single-cell sequencing (PMID 30078709)
- Xist: single-cell sequencing (PMID 30078709)
- Xpo6: single-cell sequencing (PMID 30078709)
- Ybx1: single-cell sequencing (PMID 30078709)
- Zbtb8a: single-cell sequencing (PMID 30078709)
- Zfp142: single-cell sequencing (PMID 30078709)
- Zfp185: single-cell sequencing (PMID 30078709)
- Zfp319: single-cell sequencing (PMID 30078709)
- Zfp57: single-cell sequencing (PMID 30078709)
- Zfp646: single-cell sequencing (PMID 30078709)
- Zfyve1: single-cell sequencing (PMID 30078709)
- Zmynd11: single-cell sequencing (PMID 30078709)

Cell type: Type II spiral ganglion neuron, Brain
Cell Ontology: CL:0011113
Papers: Sensory Neuron Diversity in the Inner Ear Is Shaped by Activity. Cell 2018 (PMID 30078709) | Hair Cell Mechanotransduction Regulates Spontaneous Activity and Spiral Ganglion Subtype Specification in the Auditory System. Cell 2018 (PMID 30078710)
